Organism: Mus musculus
Source: miEAA, GO Annotations indirect mature

microRNAs (10):
- mmu-miR-133a-5p
- mmu-miR-139-5p
- mmu-miR-146a-3p
- mmu-miR-146a-5p
- mmu-miR-146b-5p
- mmu-miR-15a-5p
- mmu-miR-34a-3p
- mmu-miR-34a-5p
- mmu-miR-34c-5p
- mmu-miR-380-3p

microRNA set: endocardium morphogenesis (GO:0003160)
